GO term: regulation of cardiac muscle cell proliferation
Species: Danio rerio
Database: Gene Ontology annotations
Description: Any process that modulates the frequency, rate or extent of cardiac muscle cell proliferation.
Identifier: GO:0060043
Synonyms: regulation of heart muscle cell proliferation
Parent terms: is a regulation of cell population proliferation; is a regulation of cardiac muscle tissue growth
Regulates: regulates cardiac muscle cell proliferation
Child terms with annotated genes: positive regulation of cardiac muscle cell proliferation (2)
Aspect: biological process
Evidence codes: IGI genetic interaction; IMP mutant phenotype

Genes annotated directly (5):
- cdk9 (cyclin dependent kinase 9): acts upstream of or within, IGI with larp7 PMID:26542022; IMP PMID:26542022
- larp7 (La ribonucleoprotein 7, transcriptional regulator): acts upstream of or within, IGI with cdk9 PMID:26542022
- prrx1b (paired related homeobox 1b): acts upstream of or within, IMP PMID:34486669
- tbx20 (T-box transcription factor 20): acts upstream of or within, IMP PMID:27907103
- trpc6a (transient receptor potential cation channel, subfamily C, member 6a): acts upstream of or within, IMP PMID:38259319

Further genes annotated to more specific terms (2):
cpt1b, hdac1
